kidney
Mus musculus, Enrichr library Mouse Gene Atlas

Set type: genes expressed above or below average in a tissue or tissue sample
Resource: http://biogps.org/downloads/

Genes (553):
Aco1 Slc37a4 Nat8f1 Mgat3 BC040756 Cyp7b1 Nat8f5 Cltrn Cyp2j13 Plscr2 Agxt2 Pipox Thnsl2 Cdkl1 Slc22a19 Misp3 Nherf4 Kif12 Abcc2 Mfsd2a Arhgef28 Galnt14 Bkgd Hint2 Cldn2
Acsm1 Them7 Tmem52b Rhbg Slc25a42 Chdh Dhrs4 Kap Slc22a2 Slc34a1 Slc52a2 Ripor3 Fuca2 Msra Mtor Dglucy Slc4a4 Adhfe1 Slc35b4 Gm10804 Slc5a8 Folr1 Slc17a3 Cgnl1 Polr3e
Dao Cldn8 Trmt1l Slc22a6 Acsm2 Ak4 Grhpr Akr1a1 Kcnj15 Nox4 Vwa8 Rab11fip3 Agps D4Ertd298e Pepd Slc3a1 Rnf183 Klk1 Acat1 LOC100045066 Evc Slc5a2 Slco1a6 Acad12 Nr2f6
Unc119b D630024D03Rik Svopl Acot4 Glis1 Cndp2 Acnat2 Clmn Lactb2 Cyp27b1 Lrpap1 Mturn Prss8 Gpx6 Mrnip Akr1c21 Fmo4 Galnt11 Cyp4b1 LOC553095 Sostdc1 Lamp2 Bpnt1 Nr1h4 Ugt2b37
F13b Hnf4a LOC100502927 Aspa D16Ertd778e Slc5a12 Slc6a18 Tinag Veph1 Rida Keg1 Def8 Cyp4a31 Sord Slc19a1 Igf1r Hnf4aos Lap3 Tpk1 Acbd4 Slc23a1 Gclc Gpc4 Lrrc19 Flrt1
Fgfr4 Lypla1 Dgkq Tmem176b Aspdh Fcamr Tmem19 Slc22a5 Bhmt2 Cyp2j5 Guca2b Hoxd8 Pter Atp6v1b1 Sigirr 2610528J11Rik Nudt19 Pmpcb Egf Slc13a3 Aqp6 Cryl1 Glis3 Slc25a16 Glis2
Fahd2a Aldh4a1 Slc25a39 Ldhd Avpr2 Mcur1 Oplah Gm4285 Myo6 Tmem252 Pah Sult1d1 Vdr Tmem106b Slc47a1 Tmt1a Abca3 Oxgr1 Slc18a1 Slc16a7 Atxn7l2 L2hgdh AI314604 Slc35a3 Nat8
S100g Pkhd1 Thrb BC038268 Tnfrsf21 Slc7a12 Tcaim Gpx1 Tmem176a Calb1 Hsd3b2 Arhgap24 Acsf3 Dnajc12 9030619P08Rik Nepn Igsf11 Clcnka Prr5 Lyplal1 Smpd2 Cyp2d12 Rnf181 Col4a3 Ggt1
Mccc1 Slc22a13 Acox1 Chuk Ghr Mettl26 Tmbim6 Slc12a1 Nit1 Hs6st1 Itgb6 Fxyd2 BC026439 Emcn Mrpl50 Bphl Chrna4 Ccdc198 Emx1 Hibadh Galm Mmut Trpc1 Slc25a10 AI317395
Aldh7a1 Amacr 2310061A09RIK Enpp6 Acss1 Slc14a2 Pip4k2c Slc17a1 Slc5a9 Folh1 Pccb Kcnk5 Fahd1 Wwp1 BC014805 Gss Amn Hykk Cgref1 Btd Glb1l Zkscan1 Trp53bp2 Hpn Ces1f
Adtrp Slc8a1 Arhgap42 Aqp1 Miox Ndrg1 Tmbim4 Oxct1 Tmem213 Slc22a1 Stk32b Coa6 Col4a4 Acot3 Foxi1 Acy1 Slc67a1 Entpd5 Slc19a3 Ehhadh Plekhg3 Cubn Prodh Khk Slc22a29
Srr Slc16a13 Acy3 AU042950 Kcnj1 Ccdc107 Rpusd3 Ppt2 Napsa Slc13a1 Cul9 Cpt1a Wnk4 Slc25a5 Tmigd1 Eci3 Acadm Bcl7a BC089597 4921520E09Rik Tmem207 LOC100503826 Crot Pex7 Ascc1
Mtmr11 Ugt3a1 Slc27a2 Cox15 Cndp1 Aldh6a1 Slc46a1 Pgpep1 Rdh16 4833413G10Rik Rnf5 Dleu7 Slc12a3 Nus1 Fmo1 Epb41l5 Cyb5a Gsta2 Acsm3 Ranbp3l Slc34a3 Cyp2j11 Tcn2 Cyp24a1 Sucnr1
Gcnt1 Smpdl3a Scrn2 Hyi Clcnkb Fah C730027H18Rik Cryz Nfs1 Atp1a1 Apeh Ddah1 Atp6v0a4 BC004004 Slc16a14 Osbpl6 Fbp1 Dhtkd1 Glyctk Prdm16os Rbpms2 Zfp697 Trpv4 Cideb Treh
Fbxo8 Igfbp7 4122401K19Rik Thap4 Slc5a10 Ca12 Acad10 Timd2 3110045C21Rik Gpx3 Ppa2 Kcnj16 Slc22a30 Ankrd13c Habp2 Slc9a8 E2f5 Entpd4 Pank1 Slc7a13 Abca13 Apela Cnnm2 BC034090 Trabd2b
Chpt1 Gclm St8sia1 Acot12 4833439L19Rik Casr Abcg2 Pdzk1ip1 0610006L08Rik Slc16a9 Tm2d2 Neu1 Pcca Hgd Mogat1 Gcdh Tns1 Ntn4 Slc15a2 Aldh8a1 Nudt8 0610005C13Rik Coasy Kl Ldhb
Mccc2 Nt5e Ugt2b38 Prdx5 BC026585 Bdh2 Slc1a1 Tmem116 Cux1 Dnajc22 Tmem61 Cmbl Pdzk1 Cldn10 D630013N20Rik Fam151a Defb29 Rab3ip D630029K05Rik Odc1 Tmem102 Iah1 Echdc2 Tmem254 AU018552
Aadat Pecr Pcbd1 Susd2 Cda D630023F18Rik Arsg Arsb Slc2a2 Rnf24 Mpv17l Aldob P3h2 1810059H22Rik Spp2 Slc22a7 Hsd3b4 CML3 BC016495 Slc16a4 Slc22a12 Slc25a30 Gprc5c Akr1e1 Grsf1
Trim7 Tmem174 Tmem25 Smlr1 Clptm1 Tkfc Cisd1 Slc7a7 Pgap6 Tmem229a Fggy Fgf1 Ddo Hnf1b Aldh9a1 Mlec Pxmp4 Akr7a5 Wfdc15b Trap1 Hoga1 Gatb Aass Pdzd2 Nphs2
Mep1a Cldn16 Rabggta Smarca2 Zhx3 Tpmt Sgk2 Cyb5rl Slc22a8 Slc16a2 Bsnd D630045J12Rik Slc4a9 Timp3 Sod3 Sugct Letm1 Lztr1 Sec62 Pyroxd2 Acox3 Slc6a20b Cdh16 Slc7a9 Ugt3a2
Atp11a Lrp2 Xylb Rbm47 Airn Sfxn1 Neurl4 Gas2 Rufy3 Gstt2 Nit2 Alpl Fmo2 Kcne1 Suclg2 Ankib1 Fut9 Hoxd9 Clcn5 Calml4 Gatm Pth1r Glyat Umod Hoxa9
Gk Tm7sf3 G6pc1 2810039B14Rik Ubiad1 Acsm5 Osbpl9 Pcx Kdf1 Pbld1 Arl6ip1 Asb13 Ttc36 Abhd14b Castor2 B3gat2 Adra2b Inmt Aqp2 Card10 Ass1 Ivd Abhd14a Slc5a3 Slc5a11
Plpbp Hmx2 BC021785
